GO term: acyl binding
Species: Saccharomyces cerevisiae S288C
Database: Gene Ontology annotations
Description: Binding to an acyl group, any group formally derived by removal of the hydroxyl group from the acid function of a carboxylic acid.
Identifier: GO:0000035
Parent terms: is a small molecule binding
Aspect: molecular function
Evidence codes: IBA biological aspect of ancestor

Genes annotated directly (1):
- ACP1 (acyl carrier protein): enables, IBA
